Relations of Homo sapiens PRL in MSigDB transcription factor motif sets, through Pathway Commons

PRL has its expression controlled by LHX3; MECOM; PBX1 [PMID 9722596]; PITX2; POU1F1 [PMID 9426156]; POU2F1 [PMID 9722596]; VSX1.